ZNF563 (zinc finger protein 563)
Homo sapiens, ChEA3 tissue library, prostate

Content: genes co-expressed with the factor in samples of this tissue

Co-expressed genes (300):
ZNF284, CD3G, GSDMA, RP11-2I17.1, RP11-15G8.1, LAX1, RP5-994D16.11, MRPS17P1, GPR83, EFCAB5, MPP4, AC012454.4, UPB1, SIAH3, MEFV, RP5-859M6.1, FFAR2, CRX, RP11-44F14.1, CABP4, LLNLF-187D8.1, TMPRSS11B, EIF2S2P5, VWA5B1, TNIP3,
TCEANC, DYDC1, CIMIP5, TMEM213, ZNF835, RASGRP4, AK7, SLC52A1, ACSBG1, AC005752.10, RIPPLY3, IDO2, NMNAT1, METTL6, SLIRP-OT1, SPMIP5, GJD4, VENTXP4, NR5A2, PANO1, IRGM, CD209, L1TD1, ARHGAP42P4, IZUMO1,
SLC9B1, SHE, CTB-167G5.6, BCL2L14, IL10, SLC25A53, AMD1P4, CCDC27, RP11-680E19.1, IARS2P1, DDX50P1, GPN2, TMEM266, TMEM234, LIN28A, AL365202.1, FAM76A, ARL11, BNIP3P37, CFAP97D1, GPR37L1, FBXO24, RP13-130D24.1, TM4SF20, RP11-1348G14.1,
ANKRD45, AARD, RP11-201O14.1, MAP3K15, TMPRSS3, NUGGC, ZIM3, CNR2, TMEM17, ANGPTL7, GLB1L, CCNB3P1, SPATA17, FBXW12, OTUD6A, MORN3, DOCK8-AS1, SLC35E2A, DRAXIN, KLHL27, FCRL2, TMEM78, UBXN11, CYP20A1, SLC28A2,
AKNAD1, TERB2, AC016712.1, CTD-2369P2.10, AJAP1, CROCCP3, PKD2L2, FAM178B, RGSL1, WBP2NL, TEX35, SCRG1, HMGB3P9, SLC2A3P2, UBE2V2P4, GAPDHP72, C1orf87, RP11-454F8.2, PCDHB1, BEND2, RP11-382D8.5, CD28, RP4-631H13.6, AC010886.2, FBXO48,
MORN1, LRRC74B, RPL21P135, OR7D2, AGBL4, B3GALT1, NDE1P2, NPAP1P2, KLRG1, NME6, RP11-275F13.3, C8orf44, CD300LD, FOXL2NB, KCNA7, OPRM1, SLC24A4, C12orf60, ZBTB3, HRG, RP1-134O19.3, FADS6, NAP1L4P1, LRRD1, ACTG1P9,
TMEM53, ZNF674, CLEC3A, PTGIR, DNAAF1, RP11-124D2.7, RP11-345P4.6, ZNF570, CTCFL, OPRD1, BNIP3P28, CPLX4, ZNF843, RP11-460G11.2, CELA2A, RP11-229P13.2, TSLIG1, SNTG1, ZBP1, ST7L, GVQW1, ALG14, CFAP221, MTND2P12, CFAP92,
GPR132, RPS15AP6, TCEANC2, MCOLN2, LRRC2, LRRC10, DUSP19, CA6, RP1-39G22.4, PNPLA1, RPS6P20, STRC, HSD3BP5, RP11-111M22.2, ZNF44, PRSS40A, RP11-182I10.2, HNRNPA1P68, RP11-201O14.2, AC008914.1, MASP2, PRDM14, CELA2B, RP4-730K3.3, IGHVII-28-2,
KIF6, CA14, RP11-5P18.1, AICDA, ZNF20, RPL5P4, TLCD3B, SLC22A11, ZNF225, CHRM5, RHD, RP11-132G19.3, ZNF208, TTC16, BSND, RP11-480I12.9, CYP3A43, RP11-762H8.2, TEDDM1, DNAH10OS, P2RX7, INPP5B, PGBD4, RP4-591B8.2, KRT18P57,
NANOGP1, RP3-476K8.4, TMA16P2, SLC26A8, DUSP28, ZRANB3, E2F3P2, RP11-586D19.1, PRPF38B, ABCB5, CCDC157, MPL, DYNLT5, SCN1A, ART4, RPL23AP17, MOBP, SLC25A34, RP11-730A19.5, GRM6, CLCN3P1, HRH4, RP11-386I23.1, SLC16A10, DNAI4,
USHBP1, ATP1A4, CTSW, ASB18, SDHAF4, EVI5, SANBR, HSPE1P10, RP4-633I8.3, TMPRSS11BNL, BHMT, RNPC3, ZNF540, DNAAF6, RP11-617J18.1, CTC-543D15.1, PGAM1P11, RP4-803A2.2, WARS2, DNAI3, ATCAY, FAM110D, DNAAF4, ERN2, RP11-362F19.2,
F2RL3, FPGT-TNNI3K, TM2D1, RP11-426L16.10, APOF, LIPT1, ZNF713, MTHFD2P1, THAP6, SLC2A14, SWSAP1, PAX4, ASGR1, RP4-654C18.1, RP11-293K19.1, SLC1A6, RP11-597G23.1, APOC1P1, ZBTB8A, MDS2, CHIAP2, CTRC, NDST3, GBA1LP, SHISAL2A
